SERPINA1 (Homo sapiens): relations recorded in curated interaction databases

SERPINA1 interacts with A2M (HPRD) [PMID 12890555]; ADAMTS4 (HPRD) [PMID 16099106]; AGPAT1 (BioGRID) [PMID 33961781]; ALDH2 (IntAct/BioGRID) [PMID 26186194, 28514442, 33961781]; APOA1 (BioGRID) [PMID 24981860]; ARMC5 (BioGRID) [PMID 35687106]; ARPC1B (BioGRID) [PMID 36380368]; ATF2 (BIND) [PMID 15546613]; ATP5F1C (BioGRID) [PMID 21988832]; AZGP1 (BioGRID) [PMID 24981860]; C18orf21 (BioGRID) [PMID 33961781]; C1QBP (IntAct) [PMID 28565870]; CA8 (IntAct/BioGRID) [PMID 26186194, 28514442, 33961781]; CANX (IntAct/BioGRID) [PMID 17380188]; CCNA2 (BioGRID) [PMID 33961781]; CCR1 (BioGRID) [PMID 33961781]; CELA1 (HPRD) [PMID 6191979]; CFTR (IntAct/BioGRID) [PMID 26618866]; CHST10 (BioGRID) [PMID 33961781]; CIR1 (BioGRID) [PMID 33961781]; CLU (BioGRID) [PMID 24981860]; CP (BioGRID) [PMID 24981860]; CTRB1 (HPRD) [PMID 6983488]; CTRL (BioGRID) [PMID 33961781]; CTSG (BIND/HPRD) [PMID 15131125].
SERPINA1 interacts with DCAF4 (BioGRID) [PMID 30945288]; DDX19B (IntAct/BioGRID) [PMID 26186194, 28514442]; DDX24 (BioGRID) [PMID 35864588]; DDX31 (IntAct/BioGRID) [PMID 28514442, 33961781]; DERL1 (BioGRID) [PMID 21909096, 23867461, 26565908, 29743537]; DERL2 (BioGRID/HPRD) [PMID 16449194, 21909096, 23867461, 26565908]; DERL3 (BioGRID/HPRD) [PMID 16449193, 26565908]; E2F1 (BIND) [PMID 11799067, 15706352, 15731768]; E2F2 (BIND) [PMID 15706352]; E2F3 (BIND) [PMID 15706352]; E2F4 (BIND) [PMID 11799067, 15525513, 15706352, 15782160]; EBF2 (BioGRID) [PMID 33961781]; ECHS1 (BioGRID) [PMID 21988832]; EDEM1 (BioGRID) [PMID 30021839, 32423001]; EDEM3 (BioGRID) [PMID 29784879]; EGFL8 (BioGRID) [PMID 33961781]; ELANE (BIND/IntAct/BioGRID/HPRD) [PMID 10867014, 15131125, 16321984]; ELK4 (BIND) [PMID 9130707]; ELOA2 (BioGRID) [PMID 33961781]; ERGIC3 (IntAct/BioGRID) [PMID 31142615]; ERLEC1 (BioGRID) [PMID 18264092, 19917667, 23356641]; ESR2 (BioGRID) [PMID 29509190]; EYA1 (BioGRID) [PMID 28675297]; FANCD2 (BioGRID) [PMID 31180492]; FBXO2 (BioGRID) [PMID 26295339].
SERPINA1 interacts with FGB (BioGRID) [PMID 24981860]; FN1 (BioGRID) [PMID 23750785]; FNDC1 (BioGRID) [PMID 33961781]; FNDC5 (BioGRID) [PMID 33961781]; FOXO1 (BioGRID) [PMID 36964488]; FUNDC2 (BioGRID) [PMID 33961781]; GC (BioGRID) [PMID 24981860]; GDPD1 (IntAct/BioGRID) [PMID 26186194, 28514442, 33961781]; GJB5 (BioGRID) [PMID 33961781]; GLP1R (BioGRID) [PMID 28597972]; GNG8 (BioGRID) [PMID 33961781]; GOLGA8A (BioGRID) [PMID 33961781]; GOT1L1 (IntAct/BioGRID) [PMID 28514442, 33961781]; GSDMB (BioGRID) [PMID 21988832]; HBB (BioGRID) [PMID 24981860]; HCN1 (BioGRID) [PMID 33961781]; HDAC9 (BioGRID) [PMID 33961781]; HNF1A (BIND) [PMID 14988562]; HNF4A (BIND) [PMID 14988562, 15767262]; HP (BioGRID) [PMID 24981860]; HPX (BioGRID) [PMID 24981860]; HSP90AA1 (BioGRID) [PMID 31273033]; HSPA5 (BioGRID) [PMID 24899641]; HSPA8 (IntAct/BioGRID) [PMID 28514442, 33961781]; ICE2 (IntAct/BioGRID) [PMID 26186194, 28514442, 33961781].
SERPINA1 interacts with IGLC1 (BioGRID) [PMID 24981860]; ING1 (HPRD) [PMID 12890555]; ITLN2 (BioGRID) [PMID 33961781]; JUN (BIND) [PMID 15546613]; KLK1 (BioGRID) [PMID 3643793]; KLK10 (BioGRID) [PMID 33961781]; KLK3 (BioGRID/HPRD) [PMID 1702714, 11317942]; KLK4 (BioGRID) [PMID 33961781]; KLK5 (HPRD) [PMID 12890555]; KRT18 (BioGRID) [PMID 36045259]; KRT27 (BioGRID) [PMID 33961781]; KRT8 (BioGRID) [PMID 36045259]; LAMTOR5 (BioGRID) [PMID 23241634]; LCN1 (BioGRID) [PMID 24981860]; LMAN1 (IntAct/BioGRID) [PMID 31142615]; LRP1 (BIND/HPRD) [PMID 15131125]; MAGEB6 (IntAct) [PMID 32814053]; MAPK6 (IntAct/BioGRID) [PMID 28514442, 33961781]; MATN2 (BioGRID) [PMID 33961781]; MBNL1 (BioGRID) [PMID 33961781]; MICU3 (BioGRID) [PMID 33961781]; MIS12 (IntAct/BioGRID) [PMID 20360068]; MMP11 (HPRD) [PMID 7523394]; MMP26 (HPRD) [PMID 12119297]; MMP7 (HPRD) [PMID 7980522].
SERPINA1 interacts with NCOA2 (BIND) [PMID 15767262]; NSD2 (IntAct/BioGRID) [PMID 24981860]; OR2L13 (BioGRID) [PMID 33961781]; ORM1 (BioGRID) [PMID 24981860]; OS9 (BioGRID) [PMID 18264092, 19914915, 21172656, 24899641]; P2RX3 (BIND) [PMID 15767262]; P2RX6 (BioGRID) [PMID 33961781]; PDE6D (BioGRID) [PMID 33961781]; PHF11 (BioGRID) [PMID 33961781]; PLK2 (IntAct/BioGRID) [PMID 26186194, 28514442]; PPP1CA (IntAct) [PMID 25593058]; PPP2R2B (BioGRID) [PMID 33961781]; PRKN (BioGRID) [PMID 35509820]; PRKX (BioGRID) [PMID 33961781]; PRR4 (BioGRID) [PMID 24981860]; PRSS1 (HPRD) [PMID 11057674]; PRSS2 (HPRD) [PMID 2610933]; PRSS3 (BIND/HPRD) [PMID 11057674, 12860985]; PRTN3 (BioGRID/HPRD) [PMID 12114510]; RAP2A (IntAct/BioGRID) [PMID 18230642, 18624398]; RB1 (BIND) [PMID 15767262]; RBL2 (BIND) [PMID 15525513]; RCHY1 (BioGRID) [PMID 21988832]; RHBDD1 (BioGRID) [PMID 33961781]; RIPPLY3 (BioGRID) [PMID 33961781].
SERPINA1 interacts with S100A9 (BioGRID) [PMID 24981860]; SAMHD1 (BioGRID) [PMID 31797533]; SARAF (BioGRID) [PMID 33961781]; SCGB1D1 (BioGRID) [PMID 33961781]; SDC2 (BioGRID) [PMID 21988832]; SELENOF (BioGRID) [PMID 33961781]; SERPINA3 (BioGRID) [PMID 24981860]; SFXN4 (BioGRID) [PMID 33961781]; SLC13A1 (BioGRID) [PMID 18407958]; SLX4 (IntAct) [PMID 19596235]; SMAD4 (BioGRID) [PMID 21988832]; SMIM8 (BioGRID) [PMID 33961781]; SMYD3 (BIND) [PMID 15235609]; SNX27 (IntAct/BioGRID) [PMID 28514442, 33961781]; SOX2 (BioGRID) [PMID 34732716]; SQSTM1 (BioGRID) [PMID 28121484]; SRF (BIND) [PMID 15610731]; SRP54 (BioGRID) [PMID 26565908]; SSBP2 (BioGRID) [PMID 33961781]; SSR1 (IntAct/BioGRID) [PMID 17380188]; SSUH2 (BioGRID) [PMID 33961781]; STAT3 (BIND) [PMID 16007214]; STATH (BioGRID) [PMID 24981860]; STX17 (BioGRID) [PMID 33961781]; SYVN1 (BioGRID) [PMID 28121484, 29743537].
SERPINA1 interacts with TCF3 (IntAct) [PMID 10915743]; TF (BioGRID) [PMID 24981860]; TIMM10 (BioGRID) [PMID 33961781]; TMPRSS2 (IntAct) [PMID 33741941]; TSSK2 (IntAct/BioGRID) [PMID 32707033]; TXNDC5 (BioGRID) [PMID 29784879]; UBE2U (BioGRID) [PMID 33961781]; UPF3A (IntAct/BioGRID) [PMID 28514442]; VCP (BioGRID) [PMID 21135095, 28301499]; VKORC1 (BioGRID) [PMID 21103663]; YWHAQ (IntAct/BioGRID) [PMID 28514442, 33961781]; ZNF558 (IntAct/BioGRID) [PMID 26186194, 28514442, 33961781]; ZRANB1 (BioGRID) [PMID 35944360].
SERPINA1 is in a complex with CTSG (CORUM) [PMID 15131125]; ELANE (CORUM) [PMID 15131125].